# Brain - Nucleus Accumbens (Basal Ganglia) Female 40-49

Organism: Homo sapiens
Source: Enrichr library GTEx Tissues V8 2023
Set type: genes expressed above or below average in a tissue or tissue sample
Resource: https://gtexportal.org/home/

Up-regulated or higher (100):
DLX6, POU3F4, RPRML, HRH3, KCNA4, NECAB2, SIX3, KCNIP1, GNG7, RGS8, GPR88, KIRREL3, HTR2C, CYP46A1, CRYM, ANKRD34B, NCDN, FAT3, PPP1R1B, HTR1D, HPCA, DRD1, AKAP5, LRRC7, SLC32A1,
AMBN, ANKRD63, GPR6, CACNG4, PRKCG, COCH, TMEM158, LRRTM1, DRD3, DRD2, PLPPR3, IMPG1, PTPN5, PLPPR1, RGS14, KCTD4, LAMP5, NTSR2, SV2C, GPR85, SH2D5, NKAIN4, RESP18, WNT10B, ACTR3B,
C4orf50, GPR27, ADORA2A, HTR6, CNMD, MMD, KCNH4, DACT2, IDNK, ARPP21, SOWAHA, RGS20, DLL3, SHISA7, LYPD1, THRA, DTNBP1, CTXN1, PCP4L1, CPNE5, LHFPL3, GAD2, WNT1, SYNPR, GPR149,
AMZ1, OTOF, LMTK3, CAMKV, CACNA1E, GPR101, GPR52, PDYN, FBXL16, GNAL, JAKMIP1, RAB40B, SOX11, SYNDIG1L, PCDH11X, OPRK1, PDE1B, MINDY4B, PHACTR1, GPR139, PCP4, SLC9A7, PIANP, GABRA5, C1QTNF4
